myosin filament assembly
Homo sapiens, Gene Ontology annotations

The aggregation, arrangement and bonding together of a filament composed of myosin molecules.

Identifier: GO:0031034
Parent terms: is a myosin filament organization; is a protein-containing complex assembly
Child terms with annotated genes: striated muscle myosin thick filament assembly (3)
Aspect: biological process
Evidence codes: IEA electronic annotation

Genes annotated directly (1):
- RAP1GDS1 (Rap1 GTPase-GDP dissociation stimulator 1): involved in, IEA

Further genes annotated to more specific terms (3):
TTN, MYH11, TCAP
